TMP catabolic process
Canis lupus familiaris, Gene Ontology annotations

The chemical reactions and pathways resulting in the breakdown of TMP, ribosylthymine monophosphate.

Identifier: GO:0046045
Synonyms: TMP breakdown; TMP catabolism; TMP degradation
Parent terms: is a pyrimidine ribonucleoside monophosphate catabolic process; is a pyrimidine ribonucleotide catabolic process; is a TMP metabolic process
Aspect: biological process
Evidence codes: IEA electronic annotation

Genes annotated directly (1):
- NT5C (5', 3'-nucleotidase, cytosolic): involved in, IEA
